macrophage migration
Homo sapiens, Harmonizome dataset GO Biological Process Annotations 2025

Link: http://amigo.geneontology.org/amigo/term/GO:1905517
Set type: biological process
Association: gene-biological process associations from curated gene annotations
Measurement: association by literature curation

Genes (13):
AZU1 CCL2 CCL3 CCL5 CCR2 CKLF CXCL17 EDN2 EDNRB LGALS3 SAA2 SFTPD TAFA4
